Structure: ABalpaapap
Species: Caenorhabditis elegans
Database: WormBase anatomy annotations
Description: embryonic cell
Identifier: WBbt:0006606
Parent terms: is a embryonic cell

Genes expressed here (5):
- elt-6 (Transcription factor elt-6): WBPaper00004833
- egl-18 (Putative transcription factor egl-18): WBPaper00004833
- hcp-3 (Histone H3-like centromeric protein hcp-3): uncertain, WBPaper00005281
- nhr-2 (Nuclear hormone receptor family member nhr-2): uncertain, WBPaper00002779
- anmt-2 (Nicotinamide N-methyltransferase): WBPaper00005281

Genes expressed here: WBPaper00040986 (5):
eor-1 myrf-2 R144.3 saeg-2 zip-8
